# immunodeficiency with hyper IgM type 5

Organism: Homo sapiens
Source: Alliance of Genome Resources disease annotations
Evidence codes: IAGP association of genotype and phenotype

A hyper IgM syndrome that is characterized by normal or increased serum IgM concentrations associated with low or absent serum IgG, IgA, and IgE concentrations, indicating a defect in the class-switch recombination (CSR) process that has material basis in homozygous or compound heterozygous mutation in the UNG gene on chromosome 12q23-q24.1.

Associated genes (1):
- UNG (uracil DNA glycosylase): implicated, IAGP

Identifier: DOID:0060759
Synonyms: HIGM5; HIGM5 syndrome; hyper IgM immunodeficiency syndrome type 5; hyper-IgM syndrome 5; hyper-IgM syndrome due to UNG deficiency; hyper-IgM syndrome due to uracil N-glycosylase
Parent terms: is a autosomal recessive disease; is a hyper IgM syndrome; is a Hypergammaglobulinemia
